SAMM50 (Homo sapiens): relations recorded in curated interaction databases

SAMM50 interacts with A1BG (BioGRID) [PMID 34037656]; AFG3L2 (BioGRID) [PMID 32877691]; AGR2 (BioGRID) [PMID 30575818]; AIFM1 (IntAct/BioGRID) [PMID 29568061]; AKAP1 (BioGRID) [PMID 32877691]; ANLN (BioGRID) [PMID 31586073]; APOO (BioGRID) [PMID 32877691]; APOOL (BioGRID) [PMID 27499296, 33961781]; AQP3 (BioGRID) [PMID 33961781]; ATG2A (IntAct) [PMID 31412244]; BAG5 (BioGRID) [PMID 32877691]; BAG6 (BioGRID) [PMID 32877691]; BIRC3 (BioGRID) [PMID 30948266]; BMI1 (IntAct) [PMID 34316702]; C15orf48 (BioGRID) [PMID 27499296]; CACNG7 (BioGRID) [PMID 33961781]; CACYBP (BioGRID) [PMID 32877691]; CCDC138 (BioGRID) [PMID 32877691]; CCDC90B (BioGRID) [PMID 32877691]; CCT2 (BioGRID) [PMID 32877691]; CCT3 (BioGRID) [PMID 32877691]; CCT4 (BioGRID) [PMID 32877691]; CCT5 (BioGRID) [PMID 32877691]; CCT6A (BioGRID) [PMID 32877691]; CCT7 (BioGRID) [PMID 32877691].
SAMM50 interacts with CD244 (BioGRID) [PMID 33961781]; CDC20 (BioGRID) [PMID 32877691]; CDC34 (BioGRID) [PMID 29564676]; CDC37 (BioGRID) [PMID 32877691]; CFTR (IntAct) [PMID 36012204]; CHCHD3 (IntAct/BioGRID) [PMID 25416956, 32296183, 32877691, 33961781, 34037656]; CHCHD6 (IntAct/BioGRID) [PMID 32296183, 32877691]; CHMP4B (BioGRID) [PMID 31586073]; CLEC16A (BioGRID) [PMID 36538041]; CLEC5A (BioGRID) [PMID 33961781]; CLN3 (BioGRID) [PMID 23464991]; CLPB (BioGRID) [PMID 32877691]; COPS5 (BioGRID) [PMID 21145461]; COX14 (IntAct/BioGRID) [PMID 29568061]; COX15 (BioGRID) [PMID 32877691]; COX4I1 (IntAct/BioGRID) [PMID 29568061, 34079125]; CUL3 (BioGRID) [PMID 21145461]; CYC1 (BioGRID) [PMID 22939629]; DIABLO (BioGRID) [PMID 32877691]; DNAAF10 (BioGRID) [PMID 32877691]; DNAJA2 (BioGRID) [PMID 32877691]; DNAJC11 (BioGRID) [PMID 32877691, 35271311]; DNAJC30 (BioGRID) [PMID 33957083]; DNAJC7 (BioGRID) [PMID 32877691]; DNM1L (IntAct/BioGRID) [PMID 27059175, 32877691].
SAMM50 interacts with DTL (BioGRID) [PMID 32877691]; DUOXA2 (BioGRID) [PMID 33961781]; DUSP22 (BioGRID) [PMID 27432908]; ECT2 (BioGRID) [PMID 31586073]; EDEM1 (BioGRID) [PMID 32423001]; EGFR (BioGRID) [PMID 24797263]; EGLN3 (BioGRID) [PMID 26972000]; ERH (IntAct/BioGRID) [PMID 20360068]; ESR1 (IntAct/BioGRID) [PMID 34591612]; ESR2 (BioGRID) [PMID 29509190]; EXOC6 (BioGRID) [PMID 33961781]; FAXC (BioGRID) [PMID 33961781]; FFAR1 (BioGRID) [PMID 33961781]; FHIP2B (IntAct) [PMID 34882091]; FIS1 (BioGRID) [PMID 32877691]; FKBP4 (BioGRID) [PMID 32877691]; FKBP8 (BioGRID) [PMID 32877691]; GABARAP (BioGRID) [PMID 34037656]; GNB1 (BioGRID) [PMID 32877691]; GPR3 (BioGRID) [PMID 33961781]; GPR45 (BioGRID) [PMID 33961781]; HDAC3 (BioGRID) [PMID 32877691]; HM13 (BioGRID) [PMID 33961781]; HMGB2 (IntAct/BioGRID) [PMID 29721183]; HNF4A (BIND) [PMID 14988562].
SAMM50 interacts with HNRNPL (BioGRID) [PMID 28611215]; HNRNPM (BioGRID) [PMID 22939629]; HNRNPUL1 (BioGRID) [PMID 22939629]; HSPA8 (BioGRID) [PMID 22939629]; HTRA2 (IntAct/BioGRID) [PMID 31617661]; IMMP1L (IntAct/BioGRID) [PMID 31617661]; IMMP2L (IntAct/BioGRID) [PMID 31617661]; IMMT (IntAct/BioGRID) [PMID 17624330, 27153535, 32877691, 34037656]; KIF14 (BioGRID) [PMID 31586073]; KIF20A (BioGRID) [PMID 31586073]; KIF23 (BioGRID) [PMID 31586073]; LACTB (IntAct/BioGRID) [PMID 31617661]; LMBR1L (BioGRID) [PMID 31073040]; LONP1 (BioGRID) [PMID 32877691]; LRRC49 (BioGRID) [PMID 32877691]; LRRN4CL (BioGRID) [PMID 33961781]; MAP1LC3A (BioGRID) [PMID 34037656]; MAP1LC3B (BioGRID) [PMID 34037656]; MAP1LC3B2 (BioGRID) [PMID 34037656]; MAP1LC3C (BioGRID) [PMID 34037656]; MAVS (BioGRID) [PMID 32877691]; MEOX2 (IntAct/BioGRID) [PMID 16189514]; MFF (BioGRID) [PMID 29874585, 32877691]; MFN1 (BioGRID) [PMID 29874585]; MFN2 (IntAct/BioGRID) [PMID 27059175, 29874585].
SAMM50 interacts with MFSD4A (BioGRID) [PMID 33961781]; MGARP (BioGRID) [PMID 33961781]; MIB1 (BioGRID) [PMID 32877691]; MICOS10 (BioGRID) [PMID 22114354]; MICOS13 (BioGRID) [PMID 27499296]; MOV10 (BioGRID) [PMID 32877691]; MRPL11 (BioGRID) [PMID 22939629]; MRPS11 (BioGRID) [PMID 22939629]; MTCH2 (BioGRID) [PMID 32877691]; MTM1 (BioGRID) [PMID 27432908]; MTX1 (IntAct/BioGRID) [PMID 17510655, 34037656]; MTX2 (IntAct/BioGRID) [PMID 17510655, 26496610, 28514442, 32877691, 33961781, 34037656]; MYC (BioGRID) [PMID 29467282]; NAAA (BioGRID) [PMID 33961781]; NDUFA4 (BioGRID) [PMID 27499296]; NDUFB8 (BioGRID) [PMID 22939629]; NDUFS3 (BioGRID) [PMID 22939629]; NDUFS8 (BioGRID) [PMID 22939629]; NEFL (BioGRID) [PMID 32877691]; NIPSNAP1 (BioGRID) [PMID 34037656]; NIPSNAP2 (BioGRID) [PMID 34037656]; NPM1 (BioGRID) [PMID 23402259]; NUDCD3 (BioGRID) [PMID 32877691]; OCIAD1 (BioGRID) [PMID 32877691]; OMA1 (IntAct/BioGRID) [PMID 31617661].
SAMM50 interacts with OPA1 (BioGRID) [PMID 32877691]; P2RY8 (BioGRID) [PMID 33961781]; PARL (IntAct/BioGRID) [PMID 31617661]; PCNP (BioGRID) [PMID 33961781]; PCNT (BioGRID) [PMID 32877691]; PDCD5 (BioGRID) [PMID 32877691]; PDCL (BioGRID) [PMID 32877691]; PDCL3 (BioGRID) [PMID 32877691]; PDE2A (BioGRID) [PMID 33087821]; PFDN1 (BioGRID) [PMID 32877691]; PFDN4 (BioGRID) [PMID 32877691]; PFDN5 (BioGRID) [PMID 32877691]; PINK1 (BioGRID) [PMID 27153535, 29874585]; PLEKHA4 (BioGRID) [PMID 31091453]; PLGRKT (IntAct/BioGRID) [PMID 29568061]; PRKD2 (BioGRID) [PMID 30652415]; PRKN (BioGRID) [PMID 35256949, 35509820]; RAB7A (BioGRID) [PMID 34432599]; RAB8A (IntAct/BioGRID) [PMID 27173435]; RARA (BioGRID) [PMID 23402259]; RETREG3 (BioGRID) [PMID 33961781]; RHOT2 (BioGRID) [PMID 22939629, 32877691]; RMND1 (BioGRID) [PMID 32877691]; RNF26 (BioGRID) [PMID 32614325]; RPAP3 (BioGRID) [PMID 32877691].
SAMM50 interacts with RPS23 (BioGRID) [PMID 22939629]; S1PR4 (BioGRID) [PMID 33961781]; SCARB2 (IntAct/BioGRID) [PMID 30833792]; SCO1 (IntAct/BioGRID) [PMID 29568061]; SDHA (BioGRID) [PMID 22939629]; SERINC1 (BioGRID) [PMID 22939629]; SFXN1 (IntAct/BioGRID) [PMID 29568061]; SLAMF8 (BioGRID) [PMID 33961781]; SLC22A8 (BioGRID) [PMID 33961781]; SLC25A12 (BioGRID) [PMID 32877691]; SLC25A17 (BioGRID) [PMID 22939629]; SLC25A46 (BioGRID) [PMID 28057766]; SLC25A51 (BioGRID) [PMID 32877691]; SLC2A1 (BioGRID) [PMID 33961781]; SLC2A8 (BioGRID) [PMID 33961781]; SMARCB1 (IntAct/BioGRID) [PMID 34591612]; SPRTN (BioGRID) [PMID 33567341]; SPSB4 (BioGRID) [PMID 33961781]; SQOR (BioGRID) [PMID 22939629]; SQSTM1 (BioGRID) [PMID 34037656]; SSBP1 (BioGRID) [PMID 22939629]; STIP1 (BioGRID) [PMID 32877691, 33239621]; SURF1 (BioGRID) [PMID 22939629, 32877691]; SUZ12 (BioGRID) [PMID 24457600]; TCP1 (BioGRID) [PMID 32877691].
SAMM50 interacts with TIMM29 (BioGRID) [PMID 32877691]; TIMMDC1 (IntAct/BioGRID) [PMID 24344204]; TMEM150A (BioGRID) [PMID 33961781]; TMEM41B (BioGRID) [PMID 30352685]; TMEM72 (BioGRID) [PMID 33961781]; TMPO (BioGRID) [PMID 28902428]; TOMM22 (IntAct/BioGRID) [PMID 22939629, 29568061, 34037656]; TOMM40 (BioGRID) [PMID 15644312, 22939629, 34037656]; TRABD (BioGRID) [PMID 32877691]; TRAK1 (BioGRID) [PMID 33961781]; TRAK2 (BioGRID) [PMID 33961781]; TRAP1 (BioGRID) [PMID 34037656]; TRIM67 (BioGRID) [PMID 36215168]; TXNDC9 (BioGRID) [PMID 32877691]; TXNL1 (BioGRID) [PMID 32877691]; UFL1 (BioGRID) [PMID 32807901]; USP33 (BioGRID) [PMID 32877691]; VBP1 (BioGRID) [PMID 32877691]; VDAC1 (BioGRID) [PMID 34037656]; VMP1 (IntAct/BioGRID) [PMID 30833792]; WDR6 (BioGRID) [PMID 32877691]; WRAP53 (BioGRID) [PMID 32877691]; YME1L1 (IntAct/BioGRID) [PMID 31617661]; ZNF598 (BioGRID) [PMID 28685749]; ZRANB1 (BioGRID) [PMID 35944360].
SAMM50 is in a complex with APOO (CORUM) [PMID 26477565]; APOOL (CORUM) [PMID 26477565]; CHCHD3 (CORUM) [PMID 26477565]; CHCHD6 (CORUM) [PMID 26477565]; DNAJC11 (CORUM) [PMID 26477565]; IMMT (CORUM) [PMID 26477565]; MICOS10 (CORUM) [PMID 26477565]; MICOS13 (CORUM) [PMID 26477565]; MTX1 (IntAct/CORUM) [PMID 14681455, 26477565, 31387448]; MTX2 (IntAct/CORUM) [PMID 14681455, 26477565, 31387448].